WRAP53
Homo sapiens, miEAA, NPInter mature

microRNAs (2):
hsa-miR-106b-3p, hsa-miR-455-3p
